GO term: NEDD8 activating enzyme activity
Species: Caenorhabditis elegans
Database: Gene Ontology annotations
Description: Catalysis of the initiation of the NEDD8 (RUB1) conjugation cascade.
Identifier: GO:0019781
Synonyms: RUB1 activating enzyme activity
Parent terms: is a ubiquitin-like modifier activating enzyme activity
Aspect: molecular function
Evidence codes: IBA biological aspect of ancestor; IEA electronic annotation

Genes annotated directly (2):
- rfl-1 (NEDD8-activating enzyme E1 catalytic subunit): enables, IEA; IBA
- ula-1 (NEDD8-activating enzyme E1 regulatory subunit): enables, IEA; IBA
